Gene set: Proteoglycans
Species: Homo sapiens
Database: Harmonizome dataset CTD Gene-Chemical Interactions
Description: A glycoprotein in which the carbohydrate units are polysaccharides that contain amino sugars. The protein is glycosylated by one or more (up to about 100) glycosaminoglycans. (Chemical Entities of Biological Interest Ontology, CHEBI_37396)
Link: http://ctdbase.org/detail.go?type=chem&acc=D011509
Set type: chemical
Association: gene-chemical associations by manual literature curation
Measurement: association by literature curation

Genes (11):
IL1B, MMP9, IL6, CXCL8, TLR4, IL1A, PLAU, BMP7, XDH, NOS2, IGF1
